Organism: Nakaseomyces glabratus CBS 138
Source: Gene Ontology annotations
Aspect: biological process
Evidence codes: IEA electronic annotation

Genes annotated directly: acts upstream of or within, IEA (4):
CAGL0I08899g, CAGL0D02684g, CAGL0M09559g, CAGL0H09438g

Further genes annotated to more specific terms (5):
HHT1, CAGL0I07029g, HHT3, CAGL0E05720g, HHT2

GO term: attachment of mitotic spindle microtubules to kinetochore
The cellular process in which spindle microtubules become physically associated with the proteins making up the kinetochore complex in mitosis.
Identifier: GO:0051315
Synonyms: attachment of spindle microtubules to kinetochore involved in mitosis; attachment of spindle microtubules to kinetochore involved in mitotic sister chromatid segregation; attachment of spindle microtubules to mitotic chromosome
Parent terms: is a attachment of spindle microtubules to kinetochore; is a mitotic cell cycle process; part of mitotic metaphase chromosome alignment
Child terms with annotated genes: lateral attachment of mitotic spindle microtubules to kinetochore (1); mitotic sister chromatid biorientation (6)
